Organism: Homo sapiens
Source: miEAA, miRPathDB GO Biological process mature

microRNAs (1):
- hsa-miR-92a-3p

microRNA set: cellular response to laminar fluid shear stress
